Organism: Caenorhabditis elegans
Source: WormEnrichr library GO Molecular Function AutoRIF
Set type: genes linked to the term through PubMed papers that mention both

Genes (20):
B0280.11, ced-10, ceh-18, F46C5.9, itr-1, mpk-1, nmr-1, pkc-1, pmk-1, rnt-1, sax-3, sek-1, slt-1, stam-1, unc-40, unc-43, unc-6, vab-1, vab-2, vhp-1

Gene list: ephrin receptor binding (GO:0046875)
